Organism: Saccharomyces cerevisiae S288C
Source: Alliance of Genome Resources disease annotations
Evidence codes: IEA electronic annotation; ISS sequence or structural similarity

Associated genes (1):
- HCS1 (ATP-dependent 5'-3' DNA helicase HCS1): implicated via orthology, IEA based on IGHMBP2 (Hsa), Ighmbp2 (Mmu) | implicated, ISS based on IGHMBP2 (Hsa) PMID:36077311

Disease: autosomal recessive distal hereditary motor neuronopathy 1
A spinal muscular atrophy characterized by autosomal recessive inheritance of severe respiratory distress resulting from diaphragmatic paralysis that predominantly involves the upper limbs and distal muscles that has material basis in homozygous or compound heterozygous mutation in the IGHMBP2 gene on chromosome 11q13.
Identifier: DOID:0111064
Synonyms: autosomal recessive distal spinal muscular atrophy 1; autosomal recessive spinal muscular atrophy with respiratory distress; DHMN6; diaphragmatic spinal muscular atrophy; distal hereditary motor neuronopathy, autosomal recessive 1; distal hereditary motor neuronopathy, Harding type VI
Parent terms: is a autosomal recessive distal hereditary motor neuronopathy; is a newborn respiratory distress syndrome
